Organism: Drosophila melanogaster
Source: Alliance of Genome Resources disease annotations
Evidence codes: IEA electronic annotation

Associated genes (1):
- Hem (HEM-protein): implicated via orthology, IEA based on NCKAP1L (Hsa)

Disease: immunodeficiency 72
A combined immunodeficiency characterized by onset in the first year of life of recurrent infections or systemic inflammation, increased susceptibility to bacterial and viral infections, development of atopy or allergies, hepatosplenomegaly, lymphoproliferation and variable immune cell abnormalities that has material basis in homozygous or compound heterozygous mutation in the NCKAP1L gene on chromosome 12q13.1-q13.2.
Identifier: DOID:0112015
Synonyms: IMD72; immunodeficiency 72 with autoinflammation; immunodeficiency 72 with autoinflammation and lymphoproliferation; NCKAP1L-RELATED CONDITION
Parent terms: is a autosomal recessive disease; is a combined immunodeficiency
